Organism: Homo sapiens
Source: miEAA, NPInter precursor

microRNAs (1):
- hsa-mir-148b

microRNA set: COX7A2
